# Waardenburg syndrome type 4C

Organism: Xenopus tropicalis
Source: Alliance of Genome Resources disease annotations
Evidence codes: IEA electronic annotation

A Waardenburg syndrome characterized by pigmentary abnormalities of the hair, skin, and eyes, congenital sensorineural hearing loss, and Hirschsprung disease that has material basis in heterozygous mutation in the SOX10 gene on chromosome 22q13.

Associated genes (1):
- sox10 (SRY-box 10): implicated via orthology, IEA based on SOX10 (Hsa), Sox10 (Mmu)

Identifier: DOID:0110955
Synonyms: Waardenburg syndrome type IVC; WAARDENBURG SYNDROME WITH HIRSCHSPRUNG DISEASE, TYPE 4C; Waardenburg Syndrome With Hirschsprung Disease, Type 4c Waardenburg Syndrome, Type Ivc; WS4C
Parent terms: is a Waardenburg Syndrome Type 4
